Compound: diacylglycerol kinase inhibitor ii
Species: Homo sapiens
Database: DSigDB
Evidence: ChEMBL activity

Targets (1):
- HIF1A (hypoxia inducible factor 1 subunit alpha): Potency 5011.9 nM
